# PMC7674452-41598 2020 76891 MOESM1 ESM.xlsx-Enrichment Down-Reg genes-Unnamed 23

Organism: Homo sapiens
Source: Enrichr library Rummagene signatures
Set type: gene sets mined from supplementary tables of open-access papers
Resource: https://rummagene.com/

Labelled down (22):
ANK2, ATP6V0A1, ATP6V1A, ATP6V1G2, CDS2, DLD, DNM1, LIMK2, NDUFS1, OCRL, PAFAH1B1, PI4K2A, PPP2R5C, PRKACB, PSMD1, PTP4A1, SLC12A5, SLC18A2, SLC25A12, SSR3, SYT1, YWHAZ

Study: PMC7674452
